arthritis, rheumatoid; rheumatoid arthritis; anti-tnf response
Homo sapiens, Harmonizome dataset GAD Gene-Disease Associations

disease cluster belonging to disease group immune (Genetic Association Database)

Set type: disease
Association: gene-disease associations curated from genetic association studies
Measurement: genetic association by data aggregation from genome-wide association and other genetic association studies

Genes (12):
- IKBKB (inhibitor of nuclear factor kappa B kinase subunit beta)
- IRAK3 (interleukin 1 receptor associated kinase 3)
- PTGS2 (prostaglandin-endoperoxide synthase 2)
- NFKBIB (NFKB inhibitor beta)
- NFKBIA (NFKB inhibitor alpha)
- NFKB2 (nuclear factor kappa B subunit 2)
- MYD88 (MYD88 innate immune signal transduction adaptor)
- TLR2 (toll like receptor 2)
- TLR1 (toll like receptor 1)
- CHUK (component of inhibitor of nuclear factor kappa B kinase complex)
- TLR4 (toll like receptor 4)
- TLR6 (toll like receptor 6)
